# hsa-miR-3910

Organism: Homo sapiens
Source: Harmonizome dataset TargetScan Predicted Conserved microRNA Targets
Set type: microRNA
Association: target gene-microRNA associations predicted using conserved miRNA seed sequences
Measurement: association by computational motif search

Genes (1086):
EPHA3 SLC31A1 DMD CDON NDFIP1 KCTD8 TTC3 KCNJ6 CCL2 PDZD2 RRBP1 CNTN1 TMEM168 SOS1 ZNF140 PRKD1 MORC4 DDX5 GALNT13 PTPN1 TCF3 SP3 UBE2B LONRF1 ELK4
NXT2 OSBPL3 ARK2C PIK3CA FAR1 MINAR1 CNTN3 ZBTB21 ZNF608 CWC22 OTUD1 GAS2L1 KATNBL1 ITGA11 HELZ KLF4 MECOM FRS2 ABHD3 SLC7A8 RALA HEPHL1 MARCHF7 TRIM36 CCDC88A
SLC26A7 MAPRE1 RAB11A SERTAD3 DMXL1 SEPTIN11 USP48 LRRC7 OSBP2 NPTN HDAC5 ESRP1 INPP5B AXIN2 SENP5 EML6 NUDT4 SRI LOX ING3 ZNF772 SART3 PLPP6 ITPR3 DUSP6
NFIB SNCAIP ZDHHC20 QNG1 CEBPG CLIC5 FZD8 IGDCC4 MYO10 ATP8B2 NKAPD1 ZNF207 STAC RER1 NHLRC2 WIPF3 ASB1 F11R LPIN1 ANAPC7 UBL3 CDR2L GPATCH2L AGRN ASH1L
PSPC1 SAR1B NR2C2 CDH6 NEXMIF JAZF1 OTUD4 BMPR1A LPAR1 PPP3CA ADIPOR2 CYTH3 SMIM17 RBM20 HAPSTR1 KCNK3 TM9SF4 MYCN PUS7 UCK2 LRRC8C FYB2 RNF144A INSM1 ROCK2
ADGRA2 BACH2 COBL ZDHHC3 BEX3 CASK VCL STX7 LGI1 DCTD EML1 OSBPL6 ESRRG BAZ2B ELOVL5 TMEM132B SIGMAR1 PTBP3 MYCL CAST SP4 CACNB4 PLSCR4 FGFR2 ATXN7L1
MBD2 TMEM263 DIP2B GGA1 POGK TBC1D9B TRPM3 EPN2 PXDN ETV6 CXCL3 RALGPS1 HNRNPA2B1 MMD2 TOX3 SRPK2 GPCPD1 ADAM12 FAM76B MEAF6 LRP6 KCNT2 CAV1 B4GALT5 FAM120A
AP1S3 FGF14 DBI PCGF5 NCBP2 RNF168 ZMAT3 PRRC2C USP14 SYN3 A1CF KMT5A CHD1 ISG20L2 CEP68 NFE2L1 TAB2 MINDY1 CEP85L ILF3 RAB6A KLHL17 SEL1L CCSAP CCDC6
TMEM87B TET2 CCNYL1 NUDT3 RAP2C OSBP KITLG AJUBA VASP GTF2IRD1 RPS10-NUDT3 NEGR1 HDAC4 RAP1B AGO4 AGO3 KCNH7 ABRAXAS2 TRA2B LCORL ZDHHC8 TMEM196 SLC1A2 STAG2 TP53INP1
DOP1B KAT6B TEAD1 LYSMD3 FSTL4 EIF3A COL12A1 TET1 STEAP2 AFF1 ANKRD12 RWDD4 ENPP4 ATF7IP SEC61A2 NLGN4X KLF7 GOLM2 PTTG1IP LCP1 METTL13 SLC10A7 MCC DNAJC1 PPARA
SEPTIN7 ARHGDIA PPM1A KAT6A JADE1 LRRC28 CASD1 DENND1B AMOTL1 IPO8 ANXA7 NEFH SDAD1 DENND4C MFSD6 ZDHHC6 FAM177A1 ITPRIP PPP2R2A CHSY1 KCNN3 ATP6V0A2 SEC22B TARBP1 MED12L
ELMOD1 ATF7 MACF1 PPTC7 TXNDC9 CADPS FRAS1 CUL2 CBLN4 GSS SPCS3 NLGN4Y GRIA4 DCTN4 HBP1 STT3A AKIRIN1 FBXO30 PDCD6 WWC3 SLC26A2 NR3C1 FKBP15 CHP1 TMEM267
ACAA2 PGM2 PFKFB3 RXRA UXT RAP2A ATXN7L3 CPNE5 GAS1 TOR1AIP2 MDC1 NCOA7 NRP2 ZKSCAN3 KANK1 MAPK10 KCNK10 PAPSS2 GIT2 EN2 BMP6 SNX4 EPHX4 ZNF503 ZMAT1
ANXA11 TMEM41A PELI1 SATB1 RNF144B PEX5L C5orf24 RPIA MYLIP MYNN POFUT3 SLC16A1 RBMS1 MCUR1 MAGT1 EPB41L3 MAPK4 GCOM1 CCDC50 TWF1 REEP1 LCOR TGFBR2 SLC30A4 ZNF200
PTPN12 PCSK6 EFCAB14 PLPBP ULK2 ZNF706 SNX18 TSHZ3 SLC39A9 REPS2 ERMP1 SAP30L SIX4 CUL5 SLC1A4 CAPN6 SELENOI ASPA LDLRAP1 THAP2 HMGXB4 E2F2 SERTAD4 LZTS1 PAPOLG
BLOC1S6 JAKMIP1 MR1 PTPN9 SORD MAP2K4 RPS6KA3 AKAP19 CNN3 OLFM3 HEATR1 FOXQ1 COL4A1 RAD17 RGS9 QDPR ARHGEF2 ANXA5 GDAP1L1 ZFP36L2 AGFG1 HIPK3 TJP1 CROT LRRC8B
ATP6V0E1 KLF16 ALG2 EMB RELA ZNF148 PNN PIK3C2A FAM110B FBRSL1 PARP8 KDELR2 ABCC4 TXLNA ELOC THSD7B RAB34 SPRY2 MTR RAB27A TAPBPL PTBP2 REEP3 CENPQ ATMIN
KLHL28 MARCHF8 FRMD8 RYR3 MRTFB SUCLG2 ELAPOR2 CXADR KLHDC10 SCML4 KCNK2 EBF3 DCAF16 SMARCAD1 CFL2 RALGPS2 DEPTOR RBMS2 VAT1L C1GALT1 NAPEPLD CHIC1 IL11 EEA1 PSMD5
PLEKHH1 PGM5 C2CD2L TDRP INTS2 MTX3 PARP16 SEC13 NOL4 TRPS1 SNIP1 GLI3 MED26 CAPN2 CLDN11 CHST1 SIPA1L2 SMARCE1 NR2E1 XYLT1 SP1 CAP2 GRIA2 LAMC1 SLC6A2
CSTF2T RBMS3 MYH9 BMPR1B UBA6 KLF2 MBOAT2 HEPACAM RAVER2 KCNIP2 EIF5 ATPAF1 AIF1L LMAN2L CD164 NR3C2 RCOR1 SIN3A FARP1 CDK4 DRD1 MPZL1 TACC1 P4HA1 MLLT3
ZNF410 MPC1 ANTXR2 MAPK9 ANGEL1 CSMD1 KCNJ2 BACE2 DAP NHLRC3 SASH1 GTF2I RLIM SPRY3 SEC63 GSDMA SS18L1 ZCCHC24 PDXK RBM24 RICTOR NFATC1 FAM219B PPP2R5E CHODL
PTP4A1 TOR3A ADI1 RYK RPRD1A CACNB1 SEPSECS SLC15A4 LYRM2 NTRK2 CLDN2 CNOT2 SEPTIN10 PRRC2B SERINC2 DNAJC14 TMCC3 MAPK14 ELL2 MTSS1 SPRY1 YIPF6 SLC7A14 ATP7A BCL2L11
RHBDL3 EGR2 FAM219A KCTD2 PPP6R2 OGFOD3 HINFP DCDC1 PGRMC2 VSNL1 KANK4 PTBP1 KIF1B EYA4 VAMP3 RCBTB2 TSPOAP1 HRH1 GZF1 TIA1 GK5 CBLL1 PLSCR3 CDC42SE2 TGFBR1
ACVR1C WIPF1 C3orf38 MACROD2 ZNF3 GGPS1 PRKG1 GPAT4 DZIP1 SSH1 EFNB2 SLC35B2 ZBTB38 ARRDC3 TACC2 LRRC57 TRIM14 RYR1 SRSF6 PI4K2B RFFL INSYN2A LHX2 NID1 ROCK1
EXTL2 DDX6 PURA ETF1 RHOG RAVER1 BMP3 SNX6 CD276 FKBP1B PPP1R13L ADGRL2 TCTA TMEM134 AP3M1 CASC3 FLOT2 SPINDOC PID1 KIAA1671 FAM167A E2F6 PHACTR2 SAMD4A SRA1
HOOK3 SURF4 MYRF RNF216 TOX FAM133A IQGAP1 LPCAT3 ANKFY1 RAPGEF2 SMARCC1 ERF GLTP CAMK2A AHR TNRC6A RHOU COTL1 KLHL24 HYCC2 RIMBP2 TLE3 ACSL1 OTUD3 PEA15
NTM LRRC1 FAM222B SPTBN1 EZH2 RYR2 ATP2A2 PRPF40A AP1M2 ADO LCLAT1 FAM78A ZNF770 XKR6 TMEM33 PLEKHF2 ZSCAN18 DACT1 RREB1 NEK9 LRRC58 QKI BACE1 SRSF2 MYH10
SCN7A SLC35F5 STOM DCX PDE7A IST1 EFHD2 DIAPH1 TMED1 CAMTA2 CHMP2B JPH1 SESTD1 THUMPD3 CSDE1 MGA MTPN AMPD3 PIGA PRKAG2 SGSM2 TEX261 ZNF449 GRID1 ITGA7
TSPYL2 CERS2 PSAP MATN2 B4GALT1 EYA2 ETNK2 PLXNB2 CPT1A C4orf46 ENAH KLF13 NFATC3 MARK1 SLC31A2 NEURL1B THEM6 MYRIP OSBPL11 PER3 DICER1 FNBP1 NCKIPSD NHSL3 PABIR2
EMD ZNF219 CBX7 AK3 TSN RASGRF1 TXNDC5 ASPHD2 ZFYVE21 PALM2AKAP2 LRIG1 SP2 DPYSL5 PRKAA2 TMEM129 ASCC2 MYCBP PTER RERE APBB2 KLF6 PDE2A VANGL1 LITAF ARHGEF4
TANC2 FRMD4A CCND2 ZBTB7B EBF1 SPAG9 TUBG1 SLC44A5 RAB2A XRN1 NUTF2 ICMT WDFY1 PPFIBP2 FRMPD4 ABCA2 SHB LIPE PRRC1 BRWD3 RAB22A ESYT2 ZNRF3 RFX1 XPO4
TMEM132C CREB1 COQ9 MOCS1 SREK1 ZBED4 SYNC TMEM109 DCAF12L1 RASGEF1A TMEM181 CACNB2 DCUN1D5 SPRY4 RYBP CERT1 NUP58 TLL1 SLC71A2 ZNF292 MAP3K3 CDK13 CHL1 AKT1S1 NEMP1
RRAGD STRN3 PDE4A HMGB3 GNS NAV3 CELSR3 NEUROD1 LEMD3 TMEM198 RHOQ PLAGL2 PNPLA2 ZC3H12B NFAT5 PLXNA3 LARP1 MTDH SERP1 RAB43 ANKRD13A USP2 SIDT2 SLC4A8 DNAJC16
BRD4 LMF2 MAP3K2 RASSF8 CDK18 ZNF346 TMF1 KLF12 GNPDA2 ACAP3 CTNS LIMS1 PRTG RIPOR2 PCYOX1 SEMA6C PPP2R5C VAT1 MTMR12 GPR85 LPCAT2 TPD52L2 FNBP1L DUSP15 FHIP1A
IDE FNDC10 EPB41L4B TRERF1 KIAA1549 GUCD1 PGM2L1 UBE2W EDEM1 ARHGEF7 RTKN2 NACC1 INF2 SLAIN2 CGN KCNE5 SEMA6D NLN SAMD4B YEATS2 PAPPA TFDP2 KDM5A TTL TENT4B
GGA2 MAP1B IFFO2 MEF2A TNKS ZDHHC7 TRIM67 DESI2 SRGAP3 BCL11A PHOX2B GJC1 NKAIN2 ADCY1 MAP7 GDAP2 LIMCH1 THOP1 CEP350 SLC9A6 TNPO1 PCDH18 JAKMIP3 LRATD1 RANBP10
SPECC1L LRFN1 WIPF2 PPM1F TMEM178B ZDHHC21 GATAD2A GNA13 JMJD6 TRAF4 RBM33 ISY1-RAB43 STK4 UACA KCTD12 POLR3G DNAJB12 PAQR8 MXD1 MMP16 LARP4B TUB MYORG TMEM248 RAB9B
ZBTB4 BAHD1 DHCR24 PLEKHA6 SH2B3 SORBS1 SETBP1 SCD TOB2 ARFGEF3 CDC73 GLCE NFASC AFF4 SNX30 TBC1D13 GXYLT1 QSER1 EYA3 NWD2 DYRK1A LRRTM2 AAK1 ASIC1 SLC4A7
FAM135B MYADM VCF1 STK38 ZBTB39 RAB14 CRTC3 PTPRD RAPGEF1 CREB3L2 FZD5 IPO9 LPP TTC9 SOX12 SLC16A14 SAMD12 PDK3 KLHL15 KCTD10 BPNT2 RPS6KB1 GPR12 CUX1 CORO2A
HIPK1 SEMA6A ZNF507 CREBRF NR5A2 KLHL42 PEG3 MITF YOD1 PELI2 AK4 IGSF11 SBNO1 NFIX DNAAF9 SMAD4 IGF1R PRR14L NR1D2 NPLOC4 THRB NOS1 RAP2B USP24 TAB3
ABR SLC48A1 STX17 CA5B ETS1 TMEM184B ST8SIA1 ETNK1 FGD4 ZRANB1 PLCXD3 FBXO28 CTDSPL KIAA0408 MID1 ZCCHC14 USF3 TMX1 CACNA2D2 STRN SLC27A1 TENM1 SUSD6 AKT2 HLF
CCNT2 C21orf91 RUBCN ALG9 VPS37B SBK1 C11orf87 VDR AMER1 AGPS ACVR2A KCNJ12 FAM199X ETV1 TNS1 TSC22D3 TRAM2 PRICKLE2 ZDHHC17 SCN4B FAM53B PLEKHM3 VANGL2 WDR82 L2HGDH
STAT3 HIPK2 ECE1 SGCD SNX9 RASAL2 LIN28B STIMATE PDE4D AMMECR1 UBE2G2 MIDEAS SLC24A2 MYO5A SSR1 EXTL3 TRAF3 STK35 DCP1A NAV1 DPY19L3 CPD PMEPA1 PPARGC1B NACC2
NAV2 CTDSP2 RNF41 RAB3B MTF1 ZXDC UNC119B PLXNA2 SFMBT2 IPCEF1 BEND3

Link: http://www.targetscan.org/cgi-bin/targetscan/vert_70/targetscan.cgi?mirg=hsa-miR-3910
